increased size of the heart
Xenopus tropicalis, Xenbase phenotype annotations

An increase in the size of the heart.

Identifier: XPO:0103382
Synonyms: enlarged heart

Genes whose perturbation gives this phenotype (1):
- kcnh6 (potassium channel, voltage gated eag related subfamily H, member 6): CRISPR PMID:36335122
